Organism: Homo sapiens
Source: Enrichr library BioPlex 2017
Set type: proteins that physically interact with the named protein or belong to its complex
Resource: http://bioplex.hms.harvard.edu/

Genes (36):
OS9, SYVN1, SEC23IP, ERF, EDEM2, OAF, BMP7, TMEM132A, POGLUT1, MANEAL, GALNS, DCBLD2, TUBB8, TCTN1, NDST1, CEMIP2, POFUT4, UGDH, LOC100510688, SULF2, EXT1, EDEM1, CYB5R1, PLTP, TUBA4A,
TTC17, NRP2, CNTNAP3, NAGLU, PCSK5, ITGAV, MAN2B2, ITGA4, ARSB, ARSK, SIAE

Gene set: NAAA
